Organism: Homo sapiens
Source: miEAA, miRTarBase mature

microRNAs (22):
hsa-miR-136-5p, hsa-miR-3120-5p, hsa-miR-3150b-3p, hsa-miR-3174, hsa-miR-3909, hsa-miR-4326, hsa-miR-4689, hsa-miR-4779, hsa-miR-4784, hsa-miR-593-3p, hsa-miR-6780a-3p, hsa-miR-6817-3p, hsa-miR-6818-3p, hsa-miR-6845-3p, hsa-miR-6852-3p, hsa-miR-6858-5p, hsa-miR-6873-3p, hsa-miR-6888-3p, hsa-miR-6895-3p, hsa-miR-7110-3p, hsa-miR-885-5p, hsa-miR-921

microRNA set: NPVF
